# Respiration Disorders

Organism: Mus musculus
Source: Rat Genome Database disease ontology annotations
Further genes annotated only to more specific terms: 616
Evidence codes: IEP expression pattern; IMP mutant phenotype; ISO sequence orthology

Diseases of the respiratory system in general or unspecified or for a specific respiratory disease not available.

Genes annotated directly (8):
- Pdyn (prodynorphin): ISO from CTD PMID:6131355
- Trpm4 (transient receptor potential cation channel, subfamily M, member 4): ISO from CTD PMID:30789900
- Tph2 (tryptophan hydroxylase 2): ISO PMID:35715469
- Gnas (GNAS complex locus): ISO from CTD PMID:9506701
- Tardbp (TAR DNA binding protein): ISO PMID:27793099
- Ccl5 (C-C motif chemokine ligand 5): IEP PMID:19906920
- Scgb1a1 (secretoglobin, family 1A, member 1): ISO from CTD PMID:18288317
- Bdnf (brain derived neurotrophic factor): IMP PMID:8757249

Identifier: DOID:9004659
Synonyms: Respiration Disorder
Parent terms: is a respiratory system disease
Child terms with annotated genes: autosomal recessive limb-girdle muscular dystrophy type 2D (3); congenital myopathy 10A (1); meconium aspiration syndrome (6); respiratory failure (395); acute chest syndrome (7); Dyspnea (34); bradypnea (1); Apnea (226); Altitude Sickness (10); Hyperventilation (9); Cough (34); Hoarseness (3); Tachypnea (26)
